Organism: Homo sapiens
Source: Harmonizome dataset TISSUES Curated Tissue Protein Expression Evidence Scores
Set type: tissue
Association: protein-tissue associations by integrating evidence from manual literature curation
Measurement: association by literature curation

Genes (62):
- AFM (afamin)
- AHSG (alpha 2-HS glycoprotein)
- AMY1A (amylase alpha 1A)
- AMY1B (amylase alpha 1B)
- AMY1C (amylase alpha 1C)
- APOH (apolipoprotein H)
- AZGP1 (alpha-2-glycoprotein 1, zinc-binding)
- BPIFA2 (BPI fold containing family A member 2)
- BPIFB2 (BPI fold containing family B member 2)
- C4A (complement C4A (Chido/Rodgers blood group))
- C4B (complement C4B (Chido/Rodgers blood group))
- C6orf58 (chromosome 6 open reading frame 58)
- CEACAM5 (CEA cell adhesion molecule 5)
- CEACAM6 (CEA cell adhesion molecule 6)
- CEACAM8 (CEA cell adhesion molecule 8)
- CLCA4 (chloride channel accessory 4)
- CLU (clusterin)
- CST1 (cystatin SN)
- CST2 (cystatin SA)
- CST3 (cystatin C)
- CST4 (cystatin S)
- CST5 (cystatin D)
- CST8 (cystatin 8)
- DMBT1 (deleted in malignant brain tumors 1)
- DNER (delta/notch like EGF repeat containing)
- DSC2 (desmocollin 2)
- DSG1 (desmoglein 1)
- DSG3 (desmoglein 3)
- FAM3D (FAM3 metabolism regulating signaling molecule D)
- FCGBP (Fc gamma binding protein)
- GOLM1 (golgi membrane protein 1)
- HP (haptoglobin)
- HPX (hemopexin)
- HTN1 (histatin 1)
- HTN3 (histatin 3)
- IGHA2 (immunoglobulin heavy constant alpha 2 (A2m marker))
- JCHAIN (joining chain of multimeric IgA and IgM)
- LACRT (lacritin)
- LCN2 (lipocalin 2)
- LGALS3BP (galectin 3 binding protein)
- LPO (lactoperoxidase)
- LRG1 (leucine rich alpha-2-glycoprotein 1)
- MPO (myeloperoxidase)
- MUC5B (mucin 5B, oligomeric mucus/gel-forming)
- MUC7 (mucin 7, secreted)
- OPRPN (opiorphin prepropeptide)
- ORM1 (orosomucoid 1)
- PIGR (polymeric immunoglobulin receptor)
- PIP (prolactin induced protein)
- PRB1 (proline rich protein BstNI subfamily 1)
- PRB2 (proline rich protein BstNI subfamily 2)
- PRB3 (proline rich protein BstNI subfamily 3)
- PRB4 (proline rich protein BstNI subfamily 4)
- PRH1 (proline rich protein HaeIII subfamily 1)
- PRH2 (proline rich protein HaeIII subfamily 2)
- SMR3B (submaxillary gland androgen regulated protein 3B)
- SPRR3 (small proline rich protein 3)
- TCN1 (transcobalamin 1)
- TF (transferrin)
- THBS1 (thrombospondin 1)
- TIMP1 (TIMP metallopeptidase inhibitor 1)
- WFDC2 (WAP four-disulfide core domain 2)

Set: saliva
A slightly alkaline secretion of water, mucin, protein, salts, and often a starch-splitting enzyme, as ptyalin, that is secreted into the mouth by salivary glands, lubricates ingested food, and often begins the breakdown of starches. (BRENDA Tissue and Enzyme Source Ontology, BTO_0001202)
